Organism: Homo sapiens
Source: DisGeNET, all sources
Class: Finding

Score 0.3 or more (8):
ATRX, BCL2L1, CASP3, CBL, CHRM3, GPX4, HSD3B2, INSL3

Disease: Inguinal Cryptorchidism
UMLS: C1563731
